Phenotype: adhesion: normal
Species: Nakaseomyces glabratus CBS 138
Database: Candida Genome Database phenotype annotations
Description: Adherence to a substrate in the environment or in a host.

Genes whose perturbation gives this phenotype (1):
- IPI1 (Ipi1p): gain of function, haploid, classical genetics PMID:39863615
